Phenotype: Absent internal auditory canal
Species: Homo sapiens
Database: Human Phenotype Ontology gene annotations
Description: Aplasia of the internal auditory canal.
Identifier: HP:0011385
Parent terms: is a Abnormality of the internal auditory canal

Genes with this phenotype in their diseases (1):
- NEUROG1 (neurogenin 1): cranial dysinnervation disorder, congenital, with absent corneal reflex and developmental delay (OMIM:620469, 1/2)
